GO term: aspartate:glutamate, proton antiporter activity
Species: Bos taurus
Database: Gene Ontology annotations
Description: Enables the transfer of a solute or solutes from one side of a membrane to the other according to the reaction: H+(out) + L-aspartate(in) + L-glutamate(out) = H+(in) + L-aspartate(out) + L-glutamate(in).
Identifier: GO:0000515
Parent terms: is a L-aspartate transmembrane transporter activity; is a L-glutamate:proton antiporter activity
Aspect: molecular function
Evidence codes: IEA electronic annotation

Genes annotated directly (2):
- SLC25A13 (solute carrier family 25 member 13): enables, IEA
- SLC25A12 (solute carrier family 25 member 12): enables, IEA
